# Plexins (PLXN)

Organism: Homo sapiens
Source: HGNC gene groups

A plexin is a protein which acts as a receptor for semaphorin. Plexin acts as a signal transduction molecule in the neuropilin-plexin receptor complex. Plexins also act as transduction factors for ITAM-DAP12-RANKL signalling pathway involved in osteoclastic differentiation.

Members (9):
PLXNB3 PLXNA3 PLXNA2 PLXNB1 PLXNA4 PLXNC1 PLXNA1 PLXNB2 PLXND1

Identifier: HGNC group 683
